Organism: Homo sapiens
Source: ChEA3 tissue library, ovary
Content: genes co-expressed with the factor in samples of this tissue

Co-expressed genes (300):
DENR, KNSTRN, NUDT21, RP11-408P14.1, LTV1, RP4-800M22.1, CDV3, SYNCRIP, CCNB1, UTP15, RAN, RFC5, KPNB1, CTC-455F18.3, AJUBA, CDC6, ETF1, PPP6C, BAG2, NUP54, ABCE1, SLC25A3, CFL2, RNF145, PCMT1,
RACGAP1, RP3-468K18.6, RAB3GAP1, SLC25A32, NIP7, KIF2C, RP11-278C7.1, NPM1, CDR2, CSTF3, MKRN2, FUBP3, RP11-420K14.3, BUB1B, PDSS1, C8orf48, CCDC43, NAE1, CTCF, NETO2, DCTD, MTRF1L, AASDHPPT, PTPN11, SMIM13,
SUPT16H, ZFP91, RP11-686D22.3, METAP1, SAE1, FABP5P7, SSRP1, ORC3, SKA2, PRC1, CCNA2, CDCA8, HYLS1, CENPA, MGME1, DHX9, MCM10, DDX21, GPR176, PA2G4, ELOVL2, RRP1B, GEMIN5, KPNA2, RAD18,
EIF5, NANP, TEX261, MAIP1, UBE2J1, AL022067.1, ZWINT, SET, CTPS1, RP11-415I12.2, CS, RHOBTB3, EEF1A1, TCP1, RPL7AP10, RANP1, DCUN1D5, CDCA2, DDIAS, PLK2, MAPRE1, DHFRP1, AKAP12, ATF4, TIGD2,
WDR43, RP1-186E20.1, NAP1L1, MELK, SMURF2P1, DUXAP8, DIMT1, AC108463.2, NDC80, CDC27, GTPBP4, EXOSC9, MRPS9, PPP2CA, TPX2, ALKBH3, MBIP, OGFOD1, CDK2, METAP2, FEZ2, PSME3, GUF1, IQCB1, PDCD2,
SNAPC1, BUB1, MCTS2, SHCBP1, WDR53, LRRC59, BCCIP, ZNF222, RAP1GDS1, CCT2, TSR1, PRMT5, PIGW, SRP72, C9orf40, SMIM15, TCEA1, PRDM4, GNG12, ZNF367, TUBB, FRMD6, TTK, ARHGAP11A, TMPO,
PAFAH1B1, SCRN1, HJURP, HNRNPA1, CDC20, NRG1, AURKA, INPP4B, NEMP1, ANKRD40, CRY1, TIPIN, KMT5A, FUCA2, BDNF, FAM168B, LAYN, YWHAZ, POLR1E, EIF2S1, PSMB7, TSN, ERCC6L, DDX1, TUBA1C,
VPS35, RP11-673E1.3, MTFR2, UTP20, UTP4, DBF4, ARL8B, HNRNPDL, E2F7, G3BP1, PRPS1, SRSF1, C4orf46, NUP93, TRIM58, FH, METTL4, XRCC6, NCAPG2, CTD-2561J22.3, CENPO, FMN2, EXT1, ACTRT3, SLC35G1,
CLIC4, KIF20A, AXL, PALS1, GJC1, PLPBP, AATF, GSPT1, UTP18, SMG8, NT5E, SPAG5, DEPDC1, DUSP12, HSPA8, RSL24D1P6, ANXA1, FCF1P2, CORO1C, MOCS2, PAICS, RPL39P36, KIF23, KCMF1, DLGAP5,
TXNDC9, ANXA2, SRPK1, INTS14, RP11-673C5.1, DUSP3, UNG, YARS2, TOR1B, AP2M1, FHL1, ULBP1, MGAT2, SHLD3, XPOT, TPM3, CDCA5, FEN1, PFDN1, RPF2, FOXM1, ASF1A, ZNF695, EIF2S2, COA7,
ALX1, IPO11, CHRAC1, ATG12, TUBA1B, ELOCP19, PEX3, PSMD1, MAP4K4, POLR2C, SLC6A15, LIMA1, RP1-179N16.3, RWDD3, PALM2AKAP2, RFC4, VDAC1, RP11-305M3.2, RRP36, SERPINB7, MYL12BP1, CKAP5, LMNB1, RRAS2, ABCF2,
EIF3J, GNPNAT1, RP11-163O19.8, PRPF4, RP13-685P2.7, TMEM69, NFYB, TAF9, ULBP3, PGBD1, REXO2, POLE2, CENPH, PPP1CC, FGF2, TLCD4-RWDD3, FBXO5, PSME3IP1, RAB23, PARP2, PSMA2P3, SEPTIN10, CDC123, AC006449.1, AC006449.2

Transcription factor: ZBTB2 (zinc finger and BTB domain containing 2)
